Organism: Homo sapiens
Source: miEAA, miRPathDB GO Biological process mature

microRNAs (83):
- hsa-let-7a-5p
- hsa-let-7b-5p
- hsa-let-7c-5p
- hsa-miR-1-3p
- hsa-miR-100-5p
- hsa-miR-107
- hsa-miR-1180-3p
- hsa-miR-125a-5p
- hsa-miR-125b-5p
- hsa-miR-126-3p
- hsa-miR-1260b
- hsa-miR-1296-5p
- hsa-miR-132-3p
- hsa-miR-133b
- hsa-miR-139-5p
- hsa-miR-146a-5p
- hsa-miR-148a-3p
- hsa-miR-149-5p
- hsa-miR-155-5p
- hsa-miR-15a-5p
- hsa-miR-15b-5p
- hsa-miR-16-1-3p
- hsa-miR-16-5p
- hsa-miR-17-3p
- hsa-miR-181a-5p
- hsa-miR-181b-5p
- hsa-miR-182-5p
- hsa-miR-186-5p
- hsa-miR-18a-3p
- hsa-miR-18a-5p
- hsa-miR-193b-3p
- hsa-miR-194-5p
- hsa-miR-195-5p
- hsa-miR-198
- hsa-miR-200a-3p
- hsa-miR-200b-3p
- hsa-miR-200c-3p
- hsa-miR-203a-3p
- hsa-miR-21-5p
- hsa-miR-218-5p
- hsa-miR-22-3p
- hsa-miR-221-3p
- hsa-miR-222-3p
- hsa-miR-223-3p
- hsa-miR-25-3p
- hsa-miR-26a-5p
- hsa-miR-27a-3p
- hsa-miR-27b-3p
- hsa-miR-296-3p
- hsa-miR-29a-3p
- hsa-miR-29b-3p
- hsa-miR-30a-3p
- hsa-miR-31-5p
- hsa-miR-324-3p
- hsa-miR-324-5p
- hsa-miR-328-3p
- hsa-miR-331-3p
- hsa-miR-34a-5p
- hsa-miR-361-5p
- hsa-miR-3617-5p
- hsa-miR-378a-3p
- hsa-miR-423-3p
- hsa-miR-4278
- hsa-miR-429
- hsa-miR-484
- hsa-miR-497-5p
- hsa-miR-503-5p
- hsa-miR-505-5p
- hsa-miR-548c-3p
- hsa-miR-550a-3p
- hsa-miR-574-3p
- hsa-miR-615-3p
- hsa-miR-641
- hsa-miR-652-3p
- hsa-miR-7-5p
- hsa-miR-744-5p
- hsa-miR-769-3p
- hsa-miR-877-3p
- hsa-miR-877-5p
- hsa-miR-92a-3p
- hsa-miR-92b-3p
- hsa-miR-93-5p
- hsa-miR-99a-5p

microRNA set: viral process
